hsa-miR-1263
Homo sapiens, DIANA-TarBase v9

Targets supported by PAR-CLIP (36):
AFF4 ATP6V0D1 BOD1L1 COP1 CPEB2 CYB5B EIF5 ELK3 GLCE HACE1 JCAD KRR1 LRIG2 MBNL1 MCM5 MED28 MICB NREP POLR2J2 POPDC1 PPP1CC PPP1R8 PPP2R5C PRPF8 REST
RPS11 SF3B2 SLU7 STARD4 TMEM60 TNFAIP3 TNRC6A UBE2W WDR26 XIAP ZNF84
